Organism: Aspergillus nidulans FGSC A4
Source: Gene Ontology annotations
Aspect: molecular function
Evidence codes: IBA biological aspect of ancestor

Genes annotated directly (1):
- ANIA_01391 (uncharacterized protein): enables, IBA

GO term: RNA polymerase I general transcription initiation factor binding
Binding to an RNA polymerase I transcription factor, a protein required to initiate or regulate transcription by RNA polymerase I.
Identifier: GO:0001179
Parent terms: is a general transcription initiation factor binding
